Organism: Mus musculus
Source: Alliance of Genome Resources disease annotations
Evidence codes: IEA electronic annotation; TAS traceable author statement

Associated genes (1):
- Edn3 (endothelin 3): implicated, TAS (Edn3<tmgc48>) PMID:17516928; TAS (Edn3<tm1Ywa>) PMID:8001160 | implicated via orthology, IEA based on EDN3 (Hsa)

Disease: Waardenburg syndrome type 4B
A Waardenburg syndrome characterized by pigmentary abnormalities of the hair, skin, and eyes, congenital sensorineural hearing loss, and Hirschsprung disease that has material basis in homozygous and heterozygous mutation in the EDN3 gene on chromosome 20q13.
Identifier: DOID:0110954
Synonyms: Waardenburg syndrome type IVB; Waardenburg syndrome with Hirschsprung disease type 4B; WS4B
Parent terms: is a Waardenburg Syndrome Type 4
